hyp7
Caenorhabditis elegans, WormBase anatomy annotations

Postembryonic large hypodermal syncytium

Identifier: WBbt:0004648
Parent terms: is a hyp7 precursor cell

Genes expressed here (1):
- lon-3 (Cuticle collagen lon-3): WBPaper00005272
